NLR Proteins(Homo sapiens)
Homo sapiens, Harmonizome dataset WikiPathways Pathways 2014

Link: http://www.wikipathways.org/instance/WP288_r80026
Set type: pathway

Genes (8):
MAP3K7, IKBKB, CD40, EPHB2, MAPK8, IKBKG, CHUK, ERBIN
